CBLN2 (Homo sapiens): relations recorded in curated interaction databases

CBLN2 interacts with CBLN3 (HPRD) [PMID 17030622].